Organism: Homo sapiens
Source: Gene Ontology annotations
Aspect: biological process
Evidence codes: ISS sequence or structural similarity

Genes annotated directly (1):
- DRD3 (dopamine receptor D3): involved in, ISS

GO term: musculoskeletal movement, spinal reflex action
Involuntary movement caused by the application of a stimulus to an organism and a subsequent movement. The signal processing of this movement takes place in the spinal cord.
Identifier: GO:0050883
Parent terms: is a musculoskeletal movement; is a reflex
